# PMC7378272-mmc3.docx-0-ESRRB ESRRB

Organism: Homo sapiens
Source: Enrichr library Rummagene transcription factors
Set type: gene sets mined from supplementary tables of open-access papers
Resource: https://rummagene.com/

Genes (13):
- ADGRV1 (adhesion G protein-coupled receptor V1)
- EYA1 (EYA transcriptional coactivator and phosphatase 1)
- EYA4 (EYA transcriptional coactivator and phosphatase 4)
- FGF3 (fibroblast growth factor 3)
- FGFR3 (fibroblast growth factor receptor 3)
- FOXI1 (forkhead box I1)
- GATA3 (GATA binding protein 3)
- GIPC3 (GIPC PDZ domain containing family member 3)
- GJB2 (gap junction protein beta 2)
- GJB3 (gap junction protein beta 3)
- GJB6 (gap junction protein beta 6)
- GPSM2 (G protein signaling modulator 2)
- GRHL2 (grainyhead like transcription factor 2)

Study: PMC7378272
